# ZNF771 (zinc finger protein 771)

Organism: Homo sapiens
Source: ChEA3 tissue library, retina
Content: genes co-expressed with the factor in samples of this tissue

Co-expressed genes (300):
STUB1, AURKAIP1, PIN1, DCXR, MZT2B, UQCR11, ANTKMT, DOHH, COPS9, NUDC, MRPL41, PAM16, NDUFB10, UBALD1, CCR10, CLTA, ARL2, MTLN, ROMO1, UQCRQ, FBRS, NDUFAB1, TMEM160, MRPL43, C1orf122,
SMIM29, COPS6, CISD3, ATP5F1D, GADD45GIP1, SCAND1, ACD, CCDC124, HSPBP1, MOB2, YJU2, BLVRA, RIPOR1, ATP6V0C, FBXL15, UBE2M, RP11-542C16.2, TGFBR3L, UQCC3, TMEM11, LSM1, RPS19BP1, NICOL1, IFI27L2, NPDC1,
PDAP1, ZNF787, STRA13, HAGHL, SART1, RPS15, CDC37, TMEM203, RBM42, RABAC1, CHCHD2, NDUFS6, GET4, POLE4, CARD19, TSR3, SURF2, LENG1, HMOX2, NDUFS8, RNF187, FBXL16, POLR2L, MPP1, WDR18,
RPUSD1, CCDC85B, OAZ1, LDOC1, MEA1, COPS7A, C19orf25, ATN1, ANKRD34A, SELENOO, RABEP2, ACOT7, MYPOP, ARMC5, PARD6A, BID, PMM1, SPAG7, THY1, ATP5IF1, TLE5, FTH1P11, NDUFB6, EMC6, FAU,
NDUFAF8, BCL7B, BAD, DCTPP1, UBALD2, PPDPF, GORASP2, METTL26, AJM1, INAFM1, COX5B, CCDC107, ZNHIT2, MRPS7, POLR2J, RTL8C, NME1-NME2, RANGRF, ZNF414, ZNF580, DEDD2, RP11-104G3.7, ZNF653, CIAO2B, OXLD1,
RNPS1, ARL6IP4, PCSK1N, FDX2, MRPL20, PEX16, CLMB, TUSC2, AMACR, COMTD1, NAA38, TIMM13, TACO1, MZT2A, CCDC92, GAS2L1, KLF16, DPP3, GAPDHP40, NR2F6, ABHD8, ABHD16B, DNLZ, POM121, YIF1B,
NDUFA11, MESP1, RAB11FIP3, ATG9A, NDUFB9, POLR2I, TRAPPC1, RTL8A, CCNQ, RAB1B, CTD-2583A14.10, MRPL28, EDF1, SEPTIN1, CTC-487M23.8, TFPT, KCNK7, MED27, F8A1, LCMT2, MRPL53, MTCH1, NDUFAF3, BUD31, METRN,
RHOT2, DNTTIP1, CREB3, SDHAF1, TRMT112, MIEN1, CNP, DDT, MICOS10, BLOC1S1, CALY, LHPP, VPS37C, SELENOS, PSMC5, GOT1, MRPL58, AIP, ZNF467, TRAPPC5, VDAC1P6, LSM4, ESRRA, PRELID1, EEF1AKMT1,
CDK2AP2, CCDC12, GRK2, SP2, RUVBL2, NTHL1, NUBP1, PSME1, MRPL52, RNF126, DPM3, PNPLA2, GNG13, MRPL55, PARK7, KXD1, NEDD8, RAB4B, WDR83, RAB40C, PPP1R16A, RP11-475E11.9, MLST8, NME3, ZNF574,
BORCS6, ZNF865, PRRT1, PSMB3, CHMP6, CAMK2N2, POLD4, DDRGK1, RP11-628J14.1, FLYWCH2, OCEL1, MRPS26, UBXN11, SLC25A22, HRAS, C1QL1, NUBP2, KLC2, NDUFB3, CNTNAP1, DRAP1, MIGA2, PRR13, PANX2, COX4I1,
ZBTB45, ATP6V0B, PRMT2IP, EMC8, CEP170B, MRPL4, ANKRD13D, ETV2, CTD-2576F9.1, E4F1, FTH1P20, GPS2, UBAC1, GTPBP6, PAXX, ATP5MK, THAP10, C6orf136, LIN7B, HIRIP3, MT1M, CCND3, ARFIP2, RNF166, ATP5PF,
MTATP6P1, WDR54, ZNF668, RALY, PFDN1, NPRL3, RIC8A, ADRM1, AP2S1, MRPL34, C1orf35, ARFRP1, CLTB, PPP1R7, ZNF385A, NAT14, LSM7, NOSIP, TUBG1, BRMS1, IFI6, DYNLRB1, C19orf81, GEMIN7, ARMC6
